# Aspartate and asparagine metabolism

Organism: Homo sapiens
Source: Harmonizome dataset Reactome Pathways 2024
Set type: pathway
Association: protein-pathway associations from curated pathways
Measurement: association by literature curation

Genes (11):
- GOT1 (glutamic-oxaloacetic transaminase 1)
- ASPA (aspartoacylase)
- ASPNAT (aspartate N-acetyltransferase)
- GADL1 (GAD like acidic amino acid decarboxylase 1)
- SLC25A12 (solute carrier family 25 member 12)
- SLC25A13 (solute carrier family 25 member 13)
- ASNS (asparagine synthetase (glutamine-hydrolyzing))
- GOT2 (glutamic-oxaloacetic transaminase 2)
- FOLH1 (folate hydrolase 1)
- NAALAD2 (N-acetylated alpha-linked acidic dipeptidase 2)
- ASPG (asparaginase)

Link: https://reactome.org/PathwayBrowser/#/R-HSA-8963693
